Organism: Macaca mulatta
Source: Gene Ontology annotations
Aspect: biological process
Evidence codes: IBA biological aspect of ancestor; IEA electronic annotation

Genes annotated directly (1):
- DAO (D-amino acid oxidase): involved in, IBA; IEA

GO term: D-serine catabolic process
The chemical reactions and pathways resulting in the breakdown of D-serine.
Identifier: GO:0036088
Synonyms: D-serine breakdown; D-serine catabolism; D-serine degradation
Parent terms: is a D-amino acid catabolic process
